Experiment (factor, PMID, method, cell type, species): VDR 20736230 CHIPSEQ LYMPHOBLASTOID HUMAN
Species: Homo sapiens
Database: ChEA3, literature ChIP-seq library
Content: genes bound by the factor in one published ChIP-seq study

Putative targets (205):
ABCD2, ACSL1, ACSL3, ACSL4, ADGRE5, ADHFE1, AIM2, ARHGEF2, ARID4B, BNIP3, BNIP3L, BTLA, C1GALT1C1, CAB39, CAMP, CAST, CCL22, CCL4, CCL4L1, CCL4L2, CD200, CD274, CD2AP, CD38, CD47,
CD69, CD79A, CD80, CD86, CDCA7L, CDK6, CDKL3, CFLAR, CHD1, CHD7, CLIC6, CLMN, CR2, CRTAP, CTSS, CTSZ, CXCR4, CYP19A1, CYP24A1, DAAM1, DDIT4, DDX60L, DENND6B, DHCR7, DTWD1,
DUSP10, ECE1, EEA1, EFL1, ELOVL6, ENTPD7, EPSTI1, ETV5, FADS1, FADS2, FAR2, FBXW10B, FBXW7, FDFT1, FRS2, GAGE13, GALNT2, GCC2, GLB1, GLIPR2, GNA13, HIF1A, HIPK2, HIVEP2, HMGCS1,
IDH2, IFI44, IFI44L, IFI6, IFIH1, IFIT1, IFITM1, IKZF1, IL17RB, INSIG1, INSIG2, INTS6L, IPMK, IQSEC1, IRAK2, IRF8, ITM2C, JUNB, KAT2B, KCNN4, KDM1B, KDM3A, KIN, KLF13, LACTB,
LAMP3, LDLR, LGMN, LONRF1, LTA, LTC4S, LY75, MAML1, MAN1A1, MAP3K19, MAPKAPK2, MBNL2, MCL1, MED13, MKNK2, MRPS6, MSMO1, NAPSA, NBPF8, NCF1B, NCF1C, NCOA3, NFKB2, NFKBIA, NKIRAS1,
NLRC5, NMI, NOTCH2NLA, PAX5, PDCD4, PDE7A, PIK3C2B, PIK3CA, PIP5K1B, PLEKHA1, PLXNB2, PON2, PPM1A, PPP1R2, PRKRIP1, PRNP, PSAP, PTP4A1, PTPN2, PTPRC, RAC2, RAD51AP1, RGS9, RIPK2, RIPOR1,
RNASE6, ROCK1, RSAD2, SAT1, SCARB2, SCYL2, SERINC2, SERPINB1, SERPINB8, SFT2D1, SINHCAF, SLAMF1, SLC16A6, SLC25A20, SLC37A2, SLC44A2, SLC5A3, SNX30, SP100, SP110, SP140, SPATA13, SQLE, SRGN, SRI,
STS, SULF2, TENT5C, TESPA1, TIFA, TLR10, TMEM156, TNFRSF17, TNFSF4, TRAF3IP3, TRIB1, TRIM38, TXNDC11, UBE2E1, UBXN2B, VASH2, VDR, VHL, VPS13A, VPS37B, WHAMMP3, XRN1, ZC3H7A, ZHX2, ZNF267,
ZNF292, ZNF564, ZNF583, ZNF589, ZNF700
